Gene-disease associations from all sources, text mining included, DisGeNET
Organism: Homo sapiens

Pulmonary Nocardiosis: EMP1
Pulmonary alveolar proteinosis, congenital: CSF2RA, CSF2RB, OAS1, CSF2, SFTPB
Pulmonary alveolitis: ARHGDIB
Pulmonary amyloidosis: TTR
Pulmonary arterial hypertension associated with congenital heart disease: BMPR2, SMAD9, TBX4, PAH, GDF15
Pulmonary arterial hypertension associated with connective tissue disease: HLA-B, PAH
Pulmonary arterial hypertension induced by drug: BMPR2
Pulmonary arterial medial hypertrophy: BMPR2, LIFR
Pulmonary arteriovenous malformation: ACVRL1, ENG, SMAD4, PTPN14
Pulmonary artery aneurysm: COL3A1, TGFBR1, TGFBR2, EFEMP2
Pulmonary artery occlusion: EFEMP2
Pulmonary artery thrombosis: SELP
Pulmonary artery vasoconstriction: BMPR2
Pulmonary aterial intimal fibrosis: BMPR2
Pulmonary capillary hemangiomatosis: EIF2AK4, CCND1, VHL, FOXF1, PDGFRB
Pulmonary chondroma: SDHA, SDHB, SDHC
Pulmonary cryptococcosis: PTX3, SMUG1, CLEC6A, CLEC4D
Pulmonary embolism with pulmonary infarction: CFTR
Pulmonary failure: VDR
Pulmonary hemorrhage: ELANE, COPA, SP110, SLC7A7, SLC35A1
Pulmonary interstitial glycogenosis: NRAS, PTPN11, NKX2-1
Pulmonary leukostasis: MUC1
Pulmonary lymphangiectasia: ADAMTS3, SOX18, FAT4, CCBE1
Pulmonary lymphangiomyomatosis: TSC2, TSC1, HMGA2
Pulmonary malformation: FGF7
Pulmonary melioidosis: PTGS2
Pulmonary mucormycosis: EGFR, TP63
Pulmonary opacity: SFTPB
Pulmonary paracoccidioidomycosis: NLRP3, CD28, IDO1, MYD88, CLEC7A
Pulmonary renal syndrome: FCGR2A, MPO
Pulmonary sensitisation: NKX2-1
Pulmonary sepsis: IL10
Pulmonary valve defects: KIF7
Pulmonary veno-occlusive disease and/or pulmonary capillary hemangiomatosis: EIF2AK4
Pulmonary venous occlusion: BMPR2, EIF2AK4
Pulmonic valve myxoma: PRKAR1A
Pulpalgia: HCRTR1
Punctate cataract: SEC23A, MIP
Punctate corneal dystrophy: TGFBI
Punctate epithelial keratitis: GJB2, PLEC, NLRP1
